positive regulation of heart contraction
Macaca mulatta, Gene Ontology annotations

Any process that activates or increases the frequency, rate or extent of heart contraction.

Identifier: GO:0045823
Synonyms: positive regulation of cardiac contraction; up regulation of heart contraction; up-regulation of heart contraction; upregulation of heart contraction
Parent terms: is a regulation of heart contraction; is a positive regulation of blood circulation
Regulates: positively regulates heart contraction
Child terms with annotated genes: positive regulation of heart rate (13); positive regulation of cardiac muscle contraction (4)
Aspect: biological process
Evidence codes: IEA electronic annotation; ISS sequence or structural similarity

Genes annotated directly (3):
- A0A5F8APL3: involved in, IEA
- ADRB1 (adrenoceptor beta 1): involved in, IEA
- TGFB2 (transforming growth factor beta 2): involved in, ISS; IEA

Further genes annotated to more specific terms (13):
ACE2, ADM, ADM2, ADM5, EDN1, EDN2, EDN3, GCH1, KCNQ1, NPPA, RGS2, SCN3B, SLC1A1
